# tRNA pseudouridine synthesis

Organism: Pseudomonas aeruginosa PAO1
Source: Gene Ontology annotations
Aspect: biological process
Evidence codes: IBA biological aspect of ancestor; IEA electronic annotation

The intramolecular conversion of uridine to pseudouridine in a tRNA molecule.

Genes annotated directly (3):
- PA3626 (tRNA pseudouridine synthase D): involved in, IEA
- truA (tRNA pseudouridine synthase A): involved in, IBA; IEA
- truB (tRNA pseudouridine synthase B): involved in, IEA

Identifier: GO:0031119
Parent terms: is a pseudouridine synthesis; is a tRNA modification
